MTSS1L
Homo sapiens, miEAA, NPInter mature

microRNAs (24):
- hsa-miR-9-3p
- hsa-miR-587
- hsa-miR-186-3p
- hsa-miR-149-3p
- hsa-miR-17-3p
- hsa-miR-744-3p
- hsa-miR-20b-3p
- hsa-miR-221-3p
- hsa-miR-1294
- hsa-miR-142-3p
- hsa-miR-2861
- hsa-miR-3164
- hsa-miR-615-3p
- hsa-miR-526b-3p
- hsa-miR-548q
- hsa-miR-106a-3p
- hsa-miR-93-3p
- hsa-miR-106b-3p
- hsa-miR-20a-3p
- hsa-miR-519d-3p
- hsa-miR-5590-3p
- hsa-miR-3150a-3p
- hsa-miR-224-3p
- hsa-miR-520f-3p
